Exidia glandulosa: curated Gene Ontology annotations
Source: UniProt-GOA
Evidence codes: EXP inferred from experiment; IDA direct assay

lactoperoxidase activity (molecular function, GO:0140825)
- dyp1 (Dye-decolorizing peroxidase): enables, EXP PMID:23111597

peroxidase activity (molecular function, GO:0004601)
- dyp1: enables, IDA PMID:23111597
